SW900 LUNG
Homo sapiens, Enrichr library Cancer Cell Line Encyclopedia

Set type: genes highly expressed in a cancer cell line relative to other lines
Resource: https://portals.broadinstitute.org/ccle/home

Genes (41):
- ACOXL (acyl-CoA oxidase like)
- ADAM20 (ADAM metallopeptidase domain 20)
- ADAM8 (ADAM metallopeptidase domain 8)
- ADGRF1 (adhesion G protein-coupled receptor F1)
- ADGRF5 (adhesion G protein-coupled receptor F5)
- AFAP1-AS1 (AFAP1 antisense RNA 1)
- ALX4 (ALX homeobox 4)
- ATP8B3 (ATPase phospholipid transporting 8B3)
- CACNA1H (calcium voltage-gated channel subunit alpha1 H)
- CLDN10 (claudin 10)
- CSTL1 (cystatin like 1)
- DNAH2 (dynein axonemal heavy chain 2)
- ENTPD3 (ectonucleoside triphosphate diphosphohydrolase 3)
- F13A1 (coagulation factor XIII A chain)
- FLJ23865
- IRX4 (iroquois homeobox 4)
- KIF25 (kinesin family member 25)
- KRT75 (keratin 75)
- KRT81 (keratin 81)
- LAP3 (leucine aminopeptidase 3)
- LINC00615 (long independently transcribed non-coding RNA 615)
- LOC100128496
- LOC100505912 (uncharacterized LOC100505912)
- LOC100505989
- LOC144817
- LOC146513
- MMP13 (matrix metallopeptidase 13)
- NDOR1 (NADPH dependent diflavin oxidoreductase 1)
- OASL (2'-5'-oligoadenylate synthetase like)
- OR12D2 (olfactory receptor family 12 subfamily D member 2)
- OR2W1 (olfactory receptor family 2 subfamily W member 1)
- PF4 (platelet factor 4)
- POM121L2 (POM121 transmembrane nucleoporin like 2)
- RASL10A (RAS like family 10 member A)
- RBMXL2 (RBMX like 2)
- RSAD2 (radical S-adenosyl methionine domain containing 2)
- SLAMF7 (SLAM family member 7)
- TCN2 (transcobalamin 2)
- TMEM156 (transmembrane protein 156)
- TMEM255B (transmembrane protein 255B)
- VSTM2L (V-set and transmembrane domain containing 2 like)
